Organism: Mus musculus
Source: MSigDB 2026.2.Mm, Mammalian Phenotype Ontology

Members (9):
- Chrna3 (cholinergic receptor, nicotinic, alpha polypeptide 3)
- Col4a4 (collagen, type IV, alpha 4)
- Fermt1 (fermitin family member 1)
- Gdnf (glial cell line derived neurotrophic factor)
- Itpkb (inositol 1,4,5-trisphosphate 3-kinase B)
- Kit (Kit proto-oncogene receptor tyrosine kinase)
- Lmod1 (leiomodin 1 (smooth muscle))
- Pdx1 (pancreatic and duodenal homeobox 1)
- Rogdi (rogdi homolog)

Gene list: MP_DISTENDED_STOMACH
an expansion in the volume of the sac-like structure of the digestive canal between the esophagus and the small intestine, as by stretching or distention
Exact source: MP:0009511
